# Prader-Willi-like syndrome

Organism: Homo sapiens
Source: DisGeNET, all sources
Class: Disease or Syndrome

Score 0.3 or more (1):
- MAGEL2 (MAGE family member L2)

Score below 0.1, mostly text-mined (6):
- SIM1 (SIM bHLH transcription factor 1)
- MTOR (mechanistic target of rapamycin kinase)
- IGF1 (insulin like growth factor 1)
- IGFBP3 (insulin like growth factor binding protein 3)
- SCN2A (sodium voltage-gated channel alpha subunit 2)
- KLHL7 (kelch like family member 7)

UMLS: C3809877
